maturation of SSU-rRNA from tricistronic rRNA transcript (SSU-rRNA, 5.8S rRNA, LSU-rRNA)
Danio rerio, ZFIN single-gene phenotypes, by affected structure or process

Any process involved in the maturation of a precursor Small SubUnit (SSU) ribosomal RNA (rRNA) molecule into a mature SSU-rRNA molecule from the pre-rRNA molecule originally produced as a tricistronic rRNA transcript that contains the Small Subunit (SSU) rRNA, 5.8S rRNA, and the Large Subunit (LSU) in that order from 5' to 3' along the primary transcript.

Identifier: GO:0000462
Parent terms: is a maturation of SSU-rRNA
Aspect: biological process

Genes whose perturbation gives this phenotype (1):
- utp25 (UTP25 small subunit processor component): (disrupted) utp25<hi429Tg/hi429Tg> (AB) ZDB-PUB-170307-1
